# srcap

Organism: Homo sapiens
Source: Harmonizome dataset GeneRIF Biological Term Annotations
Set type: biological term
Association: gene-biological term associations from literature-supported statements describing functions of genes
Measurement: association by literature curation

Snf2-related CREBBP activator protein. This gene encodes the core catalytic component of the multiprotein chromatin-remodeling SRCAP complex. The encoded protein is an ATPase that is necessary for the incorporation of the histone variant H2A.Z into nucleosomes. It can function as a transcriptional activator in Notch-mediated, CREB-mediated and steroid receptor-mediated transcription. Mutations in this gene cause Floating-Harbor syndrome, a rare disorder characterized by short stature, language deficits and dysmorphic facial features. [provided by RefSeq, Feb 2012] (NCBI Entrez Gene Database, 10847)

Genes (9):
CREBBP, KAT5, KLK3, NOTCH1, NOTCH3, SRCAP, TP63, TRRAP, VPS72
